retinitis pigmentosa 107
Rattus norvegicus, Alliance of Genome Resources disease annotations

A retinitis pigmentosa that is charaterized by onset of RP ranging from the second decade to the sixth decade of life, with affected individuals experiencing night blindness, constriction of peripheral vision, and reduced visual acuity and that has material basis in homozygous or compound heterozygous mutation in the CFAP20 gene on chromosome 16q21.

Identifier: DOID:0051098
Parent terms: is a autosomal recessive disease; is a retinitis pigmentosa
Evidence codes: IEA electronic annotation

Associated genes (1):
- Cfap20 (cilia and flagella associated protein 20): implicated via orthology, IEA based on CFAP20 (Hsa)
